Organism: Homo sapiens
Source: Harmonizome
Sets of genes/proteins extracted from pathway figures in research publications using optical character recognition, updated for 2024

## PMC10528086__F2
When You Come to a Fork in the Road, Take It: Wnt Signaling Activates Multiple Pathways through the APC/Axin/GSK-3 Complex (Pathway Figure Optical Character Recognition, )
Genes: APC, CTNNB1, LRP5, LRP6, MTOR

## PMC10604364__F3
Illustration depicting the formation and fate of hybrid cells (Pathway Figure Optical Character Recognition, )
Genes: CTNNB1, MSC, TLR4

## PMC2690586__F1
Maintenance of the G1/S DNA damage checkpoint in the presence and absence of Cdk2 (Pathway Figure Optical Character Recognition, )
Genes: ATM, ATR, CDK1, CDK2, CDK4, CDK6

## PMC2913631__F3
Schematic model of crosstalk between PPARG and Wnt-5a signaling in MSC (Pathway Figure Optical Character Recognition, )
Genes: CHD7, NLK, SETDB1, TAB2, WNT5A

## PMC10779351__F5
Illustration of Ferroptosis in Pancreatic Beta Cells and Its Relation to NADPH (Pathway Figure Optical Character Recognition, )
Genes: GLS, GPX4, GSS, SLC1A5, TF, TNF

## PMC2680466__F3
Pathway representation of relative expression levels by tissue (Pathway Figure Optical Character Recognition, )
Genes: ARG2, ASL

## PMC2797409__F3
Reconstructed CCM of S (Pathway Figure Optical Character Recognition, )
Genes: CS, GAPDH, GK5, PEPC, POR

## PMC2939005__F1
Two major insulin signaling pathways (Pathway Figure Optical Character Recognition, )
Genes: GRB2, INS, TH

## PMC3070284__F2
Endothelial growth factor receptor (EGFR) signaling pathway (Pathway Figure Optical Character Recognition, )
Genes: EGF, EGFR, GRB2, MTOR

## PMC3199545__F1
Schematic diagram illustrating some of the major abnormalities related to sensitized D1R-signaling and associated to LID (Pathway Figure Optical Character Recognition, )
Genes: ARC, BDNF, PDYN

## PMC22672__F8
Orb6 kinase is proposed to be part of a regulatory cascade contributing to the mitotic control and responding to the Ras1 and Cdc42-dependent morphological control pathway via the Pak1/Shk1 kinase (Pathway Figure Optical Character Recognition, )
Genes: CDC42, PAK1, WEE1

## PMC10891274__F2
YAP/TAZ in fibroblast-like synovial cells (FLS) and its related signaling pathway involved in RA (Pathway Figure Optical Character Recognition, )
Genes: TEAD1, TEAD2, TEAD3, TEAD4

## PMC10497558__F8
Arginine metabolism in tumor cells (Pathway Figure Optical Character Recognition, )
Genes: ARG1, ARG2, SLC7A1, STAT3

## PMC2945208__F3
KEEPING AN EYE ON RETINOBLASTOMA CONTROL OF HUMAN EMBRYONIC STEM CELLS (Pathway Figure Optical Character Recognition, )
Genes: CDC25A, CDK2, CDK6, E2F3, NANOG, SOX2

## PMC10671516__F3
Granulosa cell glucose and lipid metabolism on oocytes (Pathway Figure Optical Character Recognition, )
Genes: CCS, LDHA, LDHB, PLIN2

## PMC10373120__F5
Regulatory pathway involving lncRNA H19, miR-124-3p and ITGB3 in modulating ectopic endometrial cell proliferation and invasion in endometriosis (Pathway Figure Optical Character Recognition, )
Genes: ACTA2, ITGB3

## PMC10958717__F2
Oxidized lipids and cholesterol affect MSC differentiation (Pathway Figure Optical Character Recognition, )
Genes: EBP, EGF, MSC, RUNX2

## PMC10518103__F9
DSCC1 interacts with HSP90AB1 and promotes the progression of lung adenocarcinoma via regulating ER stress (Pathway Figure Optical Character Recognition, )
Genes: DSCC1, HSP90AB1, STAT3, TP53

## PMC1815248__F5
Co-option of a developmental pathway by invasive tumors (Pathway Figure Optical Character Recognition, )
Genes: MMP1, MMP2, RECK, SCRIB

## PMC2811646__F3
Molecular targets in Nrf2/phase II enzymes pathway modulated by PEITC and SFN (Pathway Figure Optical Character Recognition, )
Genes: GSTM1, KEAP1, MAF, SFN, UGT1A1

## PMC10417115__F2
miRNA binding sites at the rs8720 and rs12587 variants of the KRAS gene and their function in tumor regulation (Pathway Figure Optical Character Recognition, )
Genes: KRAS, PTEN, SP1

## PMC10484181__F3
Potential mechanism of P2X7R overexpression causing tumor progression (Pathway Figure Optical Character Recognition, )
Genes: ARG1, MT-CO2, NFATC1

## PMC10485805__F1
Intestinal flora regulates tumor microenvironment components (Pathway Figure Optical Character Recognition, )
Genes: CTSK, STAT3, TLR4, TNF

## PMC10778261__F8
Modulation of PI3K/AKT/TORC1 signaling pathway and AMPK activity downstream of M2 mAChR activation by APE or N8 in U251 and GB7 cell lines (Pathway Figure Optical Character Recognition, )
Genes: MTOR, PDK1, ULK1

## PMC2999098__F3
CKI members in canonical Wnt signaling (Pathway Figure Optical Character Recognition, )
Genes: APC, FOS, JUN, TCF3

## PMC3240703__F2
Glycosylated Synaptomatrix Regulation of Trans-Synaptic Signaling (Pathway Figure Optical Character Recognition, )
Genes: ALK, GIT1, TG

## PMC1769518__F1
Complement system consists of about 30 proteins that can be activated by 3 different cascades (Pathway Figure Optical Character Recognition, )
Genes: C2, C3, C4A, C4B

## PMC2950451__F3
Metabolic flux distribution through branching areas of the central metabolism of MG1655 and ECOM4LA cell lines (Pathway Figure Optical Character Recognition, )
Genes: CIT, GIP, MAL

## PMC2651433__F2
A nuclear SIRT1 mechanism for delaying NAD-ATP depletion through inhibition of PARP-1 is presented (Pathway Figure Optical Character Recognition, )
Genes: NAMPT, NMNAT1, SIRT1

## PMC10411465__F4
Alterations of polyunsaturated fatty acids metabolic pathways in AAD (Pathway Figure Optical Character Recognition, )
Genes: GLA, ICAM1, MMP2, MMP9, VCAM1


Collection: PFOCR Pathway Figure Associations 2024
